# endocytosis

Organism: Homo sapiens
Source: Harmonizome dataset Phosphosite Textmining Biological Term Annotations
Set type: biological term
Association: protein-biological term associations by occurrence of biological term in abstracts of publications describing phosphosite on protein
Measurement: association by text-mining

A vesicle-mediated transport process in which cells take up external materials or membrane constituents by the invagination of a small region of the plasma membrane to form a new membrane-bounded vesicle. (Gene Ontology, GO_0006897)

Genes (207):
ADD1 ADRB2 AGTR1 AKT1 AKTIP AMPH ANTXR1 ANTXR2 ANXA2 AP2B1 AP2M1 APP APPL1 AQP2 AQP4 ARHGEF7 ARRB1 ARRB2 ASGR2 ATP1A1 AURKA AVPR2 AXIN1 BACE1 BDKRB2
C5AR1 C5AR2 CALY CAMK2A CAV1 CBL CCDC50 CCKAR CCKBR CCR5 CD163L1 CD1D CD3E CD3G CD4 CD79A CDH1 CDH5 CEACAM1 CFL1 CLTB CLTC CNR2 CRHR1 CRKL
CTLA4 CTTN DAB1 DAB2 DAPP1 DBNL DNER DNM1 DNM2 DRD1 DRD2 DRD3 EEA1 EGFR EPHA2 EPN1 EPOR EPS15 ERBB2 EZR F5 FGFR1 FGFR2 FLOT1 FLOT2
FLT1 FPR1 FRS2 FYN FZD3 GABBR1 GABBR2 GABRB3 GABRG2 GJA1 GRIA1 GRIA2 GRIA3 GRIK2 GRIN1 GRIN2B GRIP1 GRM7 HDAC6 HGS HRH1 IFNAR1 INSR JAK1 JUN
KCNA2 KCNA4 KCND2 KCNE1 KCNJ1 KCNJ11 KDR KIT L1CAM LDLRAP1 LHCGR LIFR LRP1 LRP2 LRP6 LTB4R LY9 LY96 MAPK1 MAPK14 MAPK3 MC4R MET MMP14 MUC1
MYO6 NCKIPSD NPHS1 NPY1R NTRK1 NTRK2 NUMB OCLN OPRD1 OPRK1 OPRM1 P2RY1 P2RY4 PACSIN1 PAM PDE6G PDGFRB PEBP1 PECAM1 PIKFYVE PIP5K1C PLCG1 PLK2 PRDX6 PRKCZ
PRKD1 PRLR PTGER4 PTK2 PTPN5 RAB5A RAB5B RACK1 RBSN REPS2 RIN1 RUFY1 SCN8A SDCBP SH3GL1 SH3GL2 SH3KBP1 SHC1 SLC12A5 SLC1A2 SLC24A2 SLC6A2 SLC9A3 SLC9A5 SNAP91
SNCA SNPH SPRY2 SPTAN1 SRC SSTR2 SSTR3 SSTR5 ST13 STAT1 STAT3 STXBP1 SYK SYNJ1 SYNJ2 SYP TAOK2 TFEB TFRC TGFBR3 TOM1L1 TPM1 TRHR TRIP10 TRPM7
TRPV5 USP8 VANGL2 WASL WNK4 ZAP70 ZFYVE28
